Apoptosis signaling pathway
Homo sapiens, Harmonizome dataset PANTHER Pathways

Link: http://www.pantherdb.org/pathway/pathDetail.do?clsAccession=P00006
Set type: pathway
Association: protein-pathway associations from curated pathways
Measurement: association by literature curation

Genes (102):
- CYCS (cytochrome c, somatic)
- BOK (BCL2 family apoptosis regulator BOK)
- HSPA1L (heat shock protein family A (Hsp70) member 1 like)
- AKT2 (AKT serine/threonine kinase 2)
- RIPK1 (receptor interacting serine/threonine kinase 1)
- TNFRSF10B (TNF receptor superfamily member 10b)
- AKT1 (AKT serine/threonine kinase 1)
- PRKCA (protein kinase C alpha)
- EIF2S1 (eukaryotic translation initiation factor 2 subunit alpha)
- CRADD (CARD and death domain containing adaptor protein)
- MAPK8 (mitogen-activated protein kinase 8)
- NFKB2 (nuclear factor kappa B subunit 2)
- ATF7 (activating transcription factor 7)
- BAG3 (BAG cochaperone 3)
- TNFSF10 (TNF superfamily member 10)
- BAG4 (BAG cochaperone 4)
- TNF (tumor necrosis factor)
- CASP8 (caspase 8)
- TNFRSF10C (TNF receptor superfamily member 10c)
- EIF2AK2 (eukaryotic translation initiation factor 2 alpha kinase 2)
- GCKR (glucokinase regulator)
- MAPK9 (mitogen-activated protein kinase 9)
- RELA (RELA proto-oncogene, NF-kB subunit)
- ATF3 (activating transcription factor 3)
- BCL2L2 (BCL2 like 2)
- ATF6 (activating transcription factor 6)
- IKBKB (inhibitor of nuclear factor kappa B kinase subunit beta)
- GZMB (granzyme B)
- MAPK1 (mitogen-activated protein kinase 1)
- CASP7 (caspase 7)
- BIRC3 (baculoviral IAP repeat containing 3)
- TNFRSF1B (TNF receptor superfamily member 1B)
- TRAF2 (TNF receptor associated factor 2)
- XIAP (X-linked inhibitor of apoptosis)
- NFKBIA (NFKB inhibitor alpha)
- CHUK (component of inhibitor of nuclear factor kappa B kinase complex)
- FADD (Fas associated via death domain)
- DAXX (death domain associated protein)
- JUN (Jun proto-oncogene, AP-1 transcription factor subunit)
- TNFRSF1A (TNF receptor superfamily member 1A)
- BIRC2 (baculoviral IAP repeat containing 2)
- TNFRSF10A (TNF receptor superfamily member 10a)
- HSPA2 (heat shock protein family A (Hsp70) member 2)
- FAS (Fas cell surface death receptor)
- MAP3K14 (mitogen-activated protein kinase kinase kinase 14)
- MADD (MAP kinase activating death domain)
- BCL2L11 (BCL2 like 11)
- AKT3 (AKT serine/threonine kinase 3)
- PRKRA (protein activator of interferon induced protein kinase EIF2AK2)
- PRKCH (protein kinase C eta)
- LTB (lymphotoxin beta)
- HSPA5 (heat shock protein family A (Hsp70) member 5)
- CFLAR (CASP8 and FADD like apoptosis regulator)
- BCL2L1 (BCL2 like 1)
- MAP2K3 (mitogen-activated protein kinase kinase 3)
- ATF6B (activating transcription factor 6 beta)
- AIFM1 (apoptosis inducing factor mitochondria associated 1)
- BAX (BCL2 associated X, apoptosis regulator)
- CASP9 (caspase 9)
- ATF2 (activating transcription factor 2)
- HSPA8 (heat shock protein family A (Hsp70) member 8)
- BIK (BCL2 interacting killer)
- MAP4K4 (mitogen-activated protein kinase kinase kinase kinase 4)
- ATF1 (activating transcription factor 1)
- TRADD (TNFRSF1A associated via death domain)
- LTA (lymphotoxin alpha)
- IGF2R (insulin like growth factor 2 receptor)
- BCL2L10 (BCL2 like 10)
- MAP4K2 (mitogen-activated protein kinase kinase kinase kinase 2)
- MCL1 (MCL1 apoptosis regulator, BCL2 family member)
- PRKCD (protein kinase C delta)
- MAPK10 (mitogen-activated protein kinase 10)
- APAF1 (apoptotic peptidase activating factor 1)
- PIK3CG (phosphatidylinositol-4,5-bisphosphate 3-kinase catalytic subunit gamma)
- PRKCB (protein kinase C beta)
- PIK3CB (phosphatidylinositol-4,5-bisphosphate 3-kinase catalytic subunit beta)
- MAP3K1 (mitogen-activated protein kinase kinase kinase 1)
- FOS (Fos proto-oncogene, AP-1 transcription factor subunit)
- FASLG (Fas ligand)
- TP53 (tumor protein p53)
- PRKCQ (protein kinase C theta)
- MAP2K4 (mitogen-activated protein kinase kinase 4)
- BAK1 (BCL2 antagonist/killer 1)
- PIK3CA (phosphatidylinositol-4,5-bisphosphate 3-kinase catalytic subunit alpha)
- MAPK3 (mitogen-activated protein kinase 3)
- PRKCG (protein kinase C gamma)
- CASP10 (caspase 10)
- MAP3K5 (mitogen-activated protein kinase kinase kinase 5)
- BCL2 (BCL2 apoptosis regulator)
- CASP3 (caspase 3)
- PRKCE (protein kinase C epsilon)
- ENDOG (endonuclease G)
- DIABLO (diablo IAP-binding mitochondrial protein)
- PIK3CD (phosphatidylinositol-4,5-bisphosphate 3-kinase catalytic subunit delta)
- ATF4 (activating transcription factor 4)
- TNFRSF10D (TNF receptor superfamily member 10d)
- RELB (RELB proto-oncogene, NF-kB subunit)
- HSPA6 (heat shock protein family A (Hsp70) member 6)
- MAP4K3 (mitogen-activated protein kinase kinase kinase kinase 3)
- REL (REL proto-oncogene, NF-kB subunit)
- TMBIM6 (transmembrane BAX inhibitor motif containing 6)
- NFKB1 (nuclear factor kappa B subunit 1)
